# very long-chain fatty acid catabolic process

Organism: Dictyostelium discoideum
Source: Gene Ontology annotations
Aspect: biological process
Evidence codes: IBA biological aspect of ancestor

The chemical reactions and pathways resulting in the breakdown of a very long-chain fatty acid. A very long-chain fatty acid has an aliphatic tail containing more than 22 carbons.

Genes annotated directly (3):
- abcD1 (ABC transporter D family protein): involved in, IBA
- abcD2 (ABC transporter D family protein): involved in, IBA
- abcD3 (ABC transporter D family protein): involved in, IBA

Further genes annotated to more specific terms (1):
DDB_G0289993

Identifier: GO:0042760
Synonyms: very-long-chain fatty acid breakdown; very-long-chain fatty acid catabolic process; very-long-chain fatty acid catabolism; very-long-chain fatty acid degradation
Parent terms: is a very long-chain fatty acid metabolic process; is a fatty acid catabolic process
Child terms with annotated genes: very long-chain fatty acid beta-oxidation (1)
